posterior scutellar bristle
Drosophila melanogaster, FlyBase phenotype annotations (phenotypic class, or the anatomical structure affected)

Posterior-most macrochaeta of the scutellum. There is one pair of these.

Identifier: FBbt:00004314
Synonyms: pSC
Parent terms: is a scutellar bristle

Genes whose perturbation gives this phenotype (40):
- sc (scute): sc<12>
- cu (curled): cu<3> PMID:19581445; cu<4> PMID:19581445
- CtBP (C-terminal Binding Protein): CtBP<87De-10> (adult stage, somatic clone, increased number) PMID:18992810; CtBP<87De-10> (adult stage, somatic clone) PMID:18992810; CtBP<03463> (pharate adult stage, increased number) PMID:18992810
- vg (vestigial): vg<X>; vg<83b27-R> PMID:2109180
- Burs (Bursicon): Burs<Z1091> PMID:15242619
- M(2)58F (Minute (2) 58F): M(2)58F<1> PMID:17246581
- ups (upright scutellars): ups<1>
- Dscam1 (Down syndrome cell adhesion molecule 1): Dscam1<ΔR265> PMID:16678102; Dscam1<20> (somatic clone) PMID:16678102; Dscam1<33> (somatic clone) PMID:16678102; 2 more
- emc (extra macrochaetae): emc<E12> PMID:28306128; emc<11> PMID:28306128; emc<2> PMID:28306128
- M(3)99E (Minute (3) 99E): M(3)99E<1> PMID:17246581
- E(f) (Enhancer of forked): E(f)<1>
- sna (snail): sna<Sco> PMID:10552298
- Erect (Erect): Erect<1>
- Appl (beta amyloid protein precursor-like): Appl<d> PMID:16628230
- grunt: grunt<1> PMID:8454205
- jv (javelin): jv<1> PMID:21930794
- Cyt-c-d (Cytochrome c distal): Cyt-c-d<Z21091> (increased number) PMID:16906130
- rk (rickets): rk<crm>
- U (Upturned): U<1>; U<2>
- eEF1gamma (eukaryotic translation elongation factor 1 gamma): eEF1γ<A70> PMID:38264934; eEF1γ<A15> PMID:38264934
- N (Notch): N<55e11>; N<l1N-ts1>
- wds (will die slowly): wds<1> PMID:4624778; wds<1> PMID:4631596; wds<5> PMID:4624778; 1 more
- Su(ss) (Suppressor of spineless): Su(ss)<2>; Su(ss)<1>
- pic (piccolo): pic<23>
- usdy (unsteady): usdy<1> PMID:8454205
- vri (vrille): vri<2> (somatic clone) PMID:12835382
- muc (midline uncoordinated): Dlat<muc-1> PMID:8454205
- fu (fused): fu<15>
- wg (wingless): wg<l-17> PMID:8223270; wg<17en40cP1> PMID:8223270; wg<l-12> PMID:8223270
- Dark (Death-associated APAF1-related killer): Dark<CD8> PMID:10559939; Dark<CD4> PMID:10559939; Dark<N5> (increased number) PMID:16906130
- telegraph (telegraph): telegraph<1>
- hh (hedgehog): hh<4> PMID:12128201
- shf (shifted): shf<1>; shf<2> PMID:15691765; shf<ov>
- tyw (tiny wing): tyw<1>
- fout (fade out): fout<1> PMID:8454205
- uex (unextended): uex<1>
- M(3)96CF (Minute (3) 96CF): M(3)96CF<1> PMID:17246581
- grdf: grdf<1> PMID:8454205
- Delta (delta): Delta<RevF10>
- sd (scalloped): sd<UCI>
